Gene list: HP_SCHIZOPHRENIA
Species: Homo sapiens
Database: MSigDB 2026.2.Hs, Human Phenotype Ontology
Description: Schizophrenia. A mental disorder characterized by a disintegration of thought processes and emotional responsiveness. It most commonly manifests as auditory hallucinations, paranoid or bizarre delusions, or disorganized speech and thinking. It is accompanied by significant social or occupational dysfunction. The onset of symptoms typically occurs in young adulthood, with a global lifetime prevalence of about 1%. This term is not a helpful parent term to describe abnormal experiences. []
Exact source: HP:0100753

Members (62):
GP1BB, COMT, MED12, MSTO1, CHRNA7, WFS1, DRD3, SEC24C, ZBTB20, LRRK2, FLI1, KRT86, CAT, SHANK3, UPF3B, HIRA, NIPA1, DNAJC13, ARVCF, SNCA, CHI3L1, ABCB7, SETD1A, SLC12A2, HTR2A,
GJA8, JMJD1C, FTSJ1, ZDHHC9, CNTNAP2, APOL2, UFD1, AMACR, TPM2, DNMT3A, TBX1, DAOA, TUBG1, VPS35, GBA1, SYN2, KRT81, RREB1, EIF4G1, NKX2-1, SLC1A1, ARSA, ATG7, PRODH, ATP2A2,
GIGYF2, DSG4, KRT83, NIT1, MT-TE, RTN4R, NIPA2, PSAP, MTHFR, RBM12, GJA5, NRXN1
